Gene set: Olfactory Groove Meningioma
Species: Homo sapiens
Database: Harmonizome dataset DisGeNET Gene-Disease Associations
Link: https://www.disgenet.org/browser/0/1/0/C1335107
Set type: disease
Association: gene-disease associations curated from genetic association studies
Measurement: genetic association by data aggregation from genome-wide association and other genetic association studies

Genes (12):
PTEN, BAP1, PGR, HES1, ALAD, MLLT10, AKT1, SMO, CST3, CTSL, NF2, CSTB
